Organism: Homo sapiens
Source: Probes & Drugs

Targets (4):
- ALB (albumin): biochemical pActivity 5.92
- KMT2A (lysine methyltransferase 2A): biochemical pActivity 4.45
- MEN1 (menin 1): biochemical pActivity 4.45
- TTR (transthyretin): biochemical pActivity 6.35

Compound: BROMOXYNIL
